Gene set: GALNT11
Species: Homo sapiens
Database: Enrichr library BioPlex 2017
Set type: proteins that physically interact with the named protein or belong to its complex
Resource: http://bioplex.hms.harvard.edu/

Genes (12):
- ARMC6 (armadillo repeat containing 6)
- DHRS9 (dehydrogenase/reductase 9)
- FNDC4 (fibronectin type III domain containing 4)
- HLA-DPA1 (major histocompatibility complex, class II, DP alpha 1)
- KLK11 (kallikrein related peptidase 11)
- NRG1 (neuregulin 1)
- P2RX2 (purinergic receptor P2X 2)
- PDCD1 (programmed cell death 1)
- SDF4 (stromal cell derived factor 4)
- SUCLG2 (succinate-CoA ligase GDP-forming subunit beta)
- TMPRSS11B (transmembrane serine protease 11B)
- TOR1AIP2 (torsin 1A interacting protein 2)
